# positive regulation of acute inflammatory response to antigenic stimulus

Organism: Mus musculus
Source: Gene Ontology annotations
Aspect: biological process
Evidence codes: IMP mutant phenotype; ISO sequence orthology

Any process that activates or increases the frequency, rate, or extent of an acute inflammatory response to an antigenic stimulus.

Genes annotated directly (2):
- Cnr1 (cannabinoid receptor 1): involved in, ISO
- Park7 (Parkinson disease (autosomal recessive, early onset) 7): involved in, IMP PMID:26021615

Further genes annotated to more specific terms (15):
- Ighg2a (immunoglobulin heavy constant gamma 2A)
- Ighe (Immunoglobulin heavy constant epsilon)
- Ighg1 (immunoglobulin heavy constant gamma 1 (G1m marker))
- Fcer1g (Fc receptor, IgE, high affinity I, gamma polypeptide)
- Zp3 (zona pellucida glycoprotein 3)
- Fcgr1 (Fc receptor, IgG, high affinity I)
- Ighg2b (immunoglobulin heavy constant gamma 2B)
- Ighg3 (Immunoglobulin heavy constant gamma 3)
- Ighg (Immunoglobulin heavy chain (gamma polypeptide))
- Fcer1a (Fc receptor, IgE, high affinity I, alpha polypeptide)
- Ighg2c (immunoglobulin heavy constant gamma 2C)
- Btk (Bruton agammaglobulinemia tyrosine kinase)
- C3 (complement component 3)
- Ccr7 (C-C motif chemokine receptor 7)
- Fcgr3 (Fc receptor, IgG, low affinity III)

Identifier: GO:0002866
Synonyms: up regulation of acute inflammatory response to antigenic stimulus; up-regulation of acute inflammatory response to antigenic stimulus; upregulation of acute inflammatory response to antigenic stimulus
Parent terms: is a positive regulation of acute inflammatory response; is a positive regulation of inflammatory response to antigenic stimulus; is a regulation of acute inflammatory response to antigenic stimulus
Regulates: positively regulates acute inflammatory response to antigenic stimulus
Child terms with annotated genes: positive regulation of hypersensitivity (15)
